GO term: negative regulation of hepatocyte proliferation
Species: Homo sapiens
Database: Gene Ontology annotations
Description: Any process that stops, prevents or reduces the frequency, rate or extent of hepatocyte proliferation.
Identifier: GO:2000346
Parent terms: is a negative regulation of epithelial cell proliferation; is a regulation of hepatocyte proliferation
Regulates: negatively regulates hepatocyte proliferation
Aspect: biological process
Evidence codes: ISS sequence or structural similarity

Genes annotated directly (2):
- CEACAM1 (CEA cell adhesion molecule 1): involved in, ISS
- FBXW7 (F-box and WD repeat domain containing 7): involved in, ISS
